BACH2 (BACH transcriptional regulator 2)
Homo sapiens, ChEA3 tissue library, brain

Content: genes co-expressed with the factor in samples of this tissue

Co-expressed genes (300):
NREP, HOXB5, PBX1, XPR1, DPYSL5, CRMP1, ONECUT2, STMN2, SRGAP3, GPC2, MLLT11, RBP1, PBRM1, ST8SIA2, CD24, TUBA1A, DCX, FNBP1L, HOXB3, NOL4L, DPYSL3, ZNF462, TUBB2B, NCAM1, ZMIZ1,
ZFTA, DCC, SLC44A5, ACVR2B, MEIS2, SBK1, THSD7A, LCOR, TTC28, P2RX3, KIF21B, MYT1, JPT1, INA, NKAIN1, TUBB, KIDINS220, FNDC5, SCRT2, PLPPR1, POU4F1, VANGL2, MAP6, ZSWIM5, CRACD,
NOVA2, TUBB3, PBX3, CEP170, SNRNP200, RBFOX2, SLIT2, ELAVL4, SLC5A7, ISLR2, MLLT3, GDAP1L1, EBF1, PLXNA4, KIAA1549, MAP1B, ARID1A, ZSWIM6, HOXD3, HOXA1, ASXL3, GSK3B, DUSP4, SLCO5A1, DNAJB5,
AFDN, SETBP1, ATAT1, EBF3, KDM1A, KIF26A, RUNX1T1, MN1, GNG2, ZNF697, KAT6A, GSE1, MEX3B, PHF21B, HDAC2, ZNF608, DACH1, AUTS2, PHOX2B, ZSWIM4, PLPPR3, XKR4, MAGED4B, MAPK8, CACNG4,
KDM5B, ARK2C, ISL1, NXPH4, EFNA2, CHD7, GLRA2, NSG1, SLIT3, RP11-1037D22.1, NEFM, RNF152, KDM6B, HMGB1P23, CLASP1, FAT4, RPRM, BCL11A, SMARCA4, DDAH2, CASK, NKX1-1, TET3, TMEM169, OR13H1,
RP3-403A15.5, DCHS1, MAGED4, HOXA5, TET2, NGFR, NEUROD6, LBH, ZNF618, NEDD4L, ONECUT1, CADM1, DCAF7, IGF1R, RPA2P2, DACT1, TRIM67, MARCHF4, TTC3, CACNA1H, SRGAP1, RP11-735A19.3, MNX1, GREB1, SMPD3,
CDK5RAP3, ANKRD50, ANKS1A, NYAP2, RAD54L2, EPHB2, LRRN1, SOX5, RP11-145O15.2, ZNF609, MEX3A, DAAM1, MARCKSL1, PCDHB2, FDFT1, ZNF532, GFRA1, OTC, PGAP1, KLF7, CHRNB4, RNF24, EPB41, ZNF445, SESTD1,
NNAT, PLXNA3, SPAST, EP300, ROBO1, TRIM24, RGMB, LA16C-349E11.1, IGSF3, DICER1, KMT2C, SQLE, RP11-476J6.1, SDK1, NAV1, GRIP1, RNF150, MS4A15, MAML3, AC004006.2, LRRC55, HOXA3, ONECUT3, ADD2, ZC2HC1A,
HCN4, PHIP, GNG4, PTPRO, PLEKHA8, CELSR3, NSD3, PIK3R3, MTRNR2L6, CAMSAP1, AC016717.1, CDIN1, RPS15A, TMEM196, AFF2, GLRA1, TP53BP1, RP11-350D17.3, TET1, N4BP2, PTPRS, EIF4G2, MYEF2, EPHA5, SCML4,
BCOR, KMT2A, CHD4, BAZ2B, AFAP1, REEP1, ROBO2, HNRNPA0, NEO1, LBHD1, EBF2, SMARCC1, SEMA3C, IRGQ, EPC1, PAK2, SCN9A, XKR7, MAB21L2, BCL11B, PCDHA4, SCN3A, CELF3, WDR86, JAKMIP2,
RP11-252A24.8, PTP4A1, ODC1, UBE2L6, IGLON5, BZW2, SKOR1, PCDHGB6, H3-3B, PAFAH1B3, ZNF570, UNCX, RP11-241J12.1, ILF3, MACO1, LPAR2, TMEFF1, RAI14, SLC39A6, FAR2P1, MEIS1, PRKX, STMN1, DHX57, DPYSL2,
VN1R8P, HOXC5, AC008522.1, CYP27C1, USP22, VEZF1, NRG1, MAFB, DISP3, SPEN, ELAVL2, DPYSL4, MYL12BP1, TGFBR1, ADA2, VCAN, PCDHA2, ZSCAN29, NFIB, LRCH2, LHX4, PLXNA2, NEUROG2, RP11-87O11.1, CTD-3035D6.1
